IVNS1ABP (influenza virus NS1A binding protein) (part 1 of 3)
Homo sapiens, GTRD 20.06

Method: at least one ChIP-seq meta-cluster of the factor in the promoter, -1000 to +100 bp from the transcription start site

Bound genes (9519):
GUSB OSER1-DT THAP6 EIF3G STX10 CRK AC107375.1 PTDSS1 ZNF70 PRRC2A GARS1 INTS8 PPP2R2D FAM219B GSR MIEF2 ENSG00000272459 UBR7 FUNDC2 CCDC183-AS1 ZMYND19 SFT2D3 BCAR3 DDX28 CDC50A
ZNF585B ENSG00000186854 DCPH1 ENSG00000238045 SLC75A1 GPAT4 SFMBT1 LRATD2 RNF216 RNU6-7 SNORD28 HSPA1L MSL3 ERGIC2 AC134043.2 UTP6 LINC03057 CRY2 DCAF8 PMEL GGT1 PMPCB ANKRD20A11P GPLD1 PON3
RELL2 ENSG00000267002 ENSG00000275693 IQCH HP1BP3 FEN1 TNFSF13 NDUFA2 SPICE1 BBIP1 ENSG00000267446 SPTB ADPRM AP000347.2 NT5DC2 YTHDF3 ENSG00000256073 EID1 CNOT4 TTBK2 MIR4664 DDX60 FDXR YWHAQ CLASP1
RAI14 SPATA32 AP1AR FRG1CP ENSG00000263293 TNKS2-DT SNORA13 MRM3 LINC02541 FHOD1 TUBGCP5 C22orf46P NDUFAF1 C4orf36 PPP2R5A SLC39A3 HNRNPAB CPLANE1 TPI1P2 SMARCA1 TTC13 NHS ANTXR1 CNOT12 MORF4L2
DGAT1 FDX2 DNM1L FOSL2-AS1 TFAP2C MIR616 SNORD12C LOC124901619 MTA2 CCNK AC023389.1 FZD4-DT KSR1 CCDC47 PARP9 EPCIP-AS1 AL139286.2 VPS54 LIMD1 ERI1 ZNF277 TSNAXIP1 ENTREP2 TUFT1 GALNT12
OGDH TNS2-AS1 TPD52 BPNT1 SLC45A3 BRAT1 LZTR1 AC083862.2 BLTP3B-DT SCAND3 ENSG00000253330 FAM219A THAP12 TMEM141 HDDC3 C1orf74 ENSG00000279069 CA12 SNHG21 ZNF189 ABCA15P PTGES SLC20A1 HIGD2A CACNB3
AC103591.3 BOP1 COX19 OSR2 NDUFAF6 NCAPG AGBL5 PNN TXN TIPARP ZMPSTE24 AC008667.1 INO80B LINC01089 CDC42EP5 TP53I13 FKBP5 COX7A2 BUB3 AP4E1 ST8SIA1 RRAGC LONRF2P1 MED28-DT MROH1
SETD5 KMT2D MRPL18 SEC1P PPM1E ZNF768 MRTFB SPAG9 STOML2 HSPB9 ZDHHC6 FBXL18 GNL1 BMP2K AC008897.2 CFAP221 SELENOW DDX10 CSRNP2 AVL9 ENSG00000280050 LINC00847 ATP6V1E2 TRAF4 RANBP9
SLC16A3 BAHCC1 ENSG00000261420 OFD1 BCKDK PABPC4 DLL4 PARN MYO15B MIR181A2HG METTL2A CHD3 NAGPA-AS1 NDUFB2-AS1 ENSG00000227857 WDR44 CALR AC099343.2 PDE11A TFB1M PANK3 UBE3D RNU6-925P RAB8B ENSG00000280040
ANAPC16 POP7 SLC23A2 NAB2 B9D1 HEMK2 PHF8 SEMA3E CMPK1P2 ST3GAL6 CPSF6 TRNT1 ENSG00000270177 NEDD9 OGFOD1 CHURC1-FNTB PTPMT1 TSC22D4 VARS1 MIDEAS DAPK1 TAPT1 MED21 BMPR1A DISP2
WRAP53 FASTKD5 STIM2 HPS3 ARMH4 ANKRD11-DT RNA5SP18 RSBN1L GPR37 P4HB PHLDA3 DCAF7 DUSP6 LAD1 NDUFA9 SORBS3 ENSG00000279253 MIR4645 ENSG00000256407 PPP1R15B TNRC6C-AS1 PCBP4 LINC01964 SLC39A14 LIMCH1
RAB22A MAP3K10 RUVBL2 FABP5 INHBE TFAP2A LOC389602 NALF2 NECTIN3 SERPINB9 TNFRSF10B-AS1 SAT1 ATG5 SLC12A2-DT PTPN1 SMPD3 CRYBB2P1 HELZ2 THUMPD1 TRGV5P FAM187A PGRMC2 EIF2B5 ENSG00000229023 PRPSAP2
IRF1 DNAAF4-CCPG1 GPATCH11 POLD2 MIR1285-1 STN1 CT62 ENSG00000258404 RABGAP1L-DT ANO6 CDC16 SOCS3-DT CACUL1 PYGL MLF1 CDC20-DT RPL13P5 NME9 ENSG00000272752 ZNF280C SSU72 CLYBL ZNF213 CUL1 MIER3
C1GALT1 ENSG00000259347 CMTM7 KYAT1 ETV2 NTHL1 MAFK ENSG00000277112 MCRS1 CRNKL1 PGGHG COX11 TEX55 NDUFAF7 TGS1 ENSG00000272273 AC022613.2 ENSG00000243766 NALCN ELF1 PPFIBP1 REXO2 ENSG00000223349 RGMB-AS1 OSGIN1
ENSG00000255234 SPART-AS1 IP6K2 LOC124906712 ADNP AKAP1-DT ARPC5L NUP205 TECR DCTN1 TBXAS1 VPS4A SLC27A6 AL136301.1 NARS2 TEN1 HDAC8 EFL1 BRPF3 SP1 CRACD SPG11 TMA16 LIN7C SDAD1P1
LDHA RIDA PHLDB2 GKAP1 ZNF511-PRAP1 ENSG00000279063 SNX15 ST3GAL3 VEPH1 NACA4P CPSF4 GLOD5 RPLP2 KIAA1328 TNNT1 RTN3 AGMO RLIG1 MVK AC009097.4 PPP1R13B TMEM131 AF111167.1 AC016738.1 MITD1
MIR574 ENSG00000230185 TTLL3 ENSG00000279093 YAP1-DT MRPL38 FAABTP MED12L GAS1RR LEPROT PCBP1 SEC23B NOP10 LYN KCNMB4 AC040934.1 DNAAF9 ENSG00000247735 RARB ITPRID2 LRRK2 ANKRD34A PACS2 HAUS4 ACOT13
CRYBG3 ATG4A SLC7A5P1 NUP37 ENSG00000281126 AC051619.7 TRIM32 BRIP1 COA3 SNRPG SLC35A3 CEP170 ABHD18 TRAF2 USP7 BCL2L2-PABPN1 RNF145 LOC124904917 PRR16 ZFP14 ENSG00000255073 OBSL1 SNX7 MIR3651 ENSG00000268186
RPS3A UNC79 LLPH-DT LRIG3-DT ENSG00000204685 LARP4B RN7SL832P ERGIC1 AC005837.4 PLPP6 CHRAC1 CCAR1 APMAP PHF2 ITSN1 HEATR5A CHRNB4 GUSBP2 TTLL4 RETSAT TAF6L ELAVL2 KARS1 NLN IGHMBP2
ENSG00000270136 ENSG00000270069 ENSG00000254673 BCDIN3D-AS1 EFCAB14 EPHA6 DLST PPM1A MPDU1-AS1 IRF2BPL PIGT PAAF1 SRXN1 LIAS ENSG00000223475 ENSG00000271880 ENSG00000271784 LINC01730 AC087289.5 NBPF25P AC008743.1 SF3A3 TP53 TXNDC15 IQANK1
CHEK2 KMT5B MAP4K5 CACNA2D1 NIF3L1 ST6GALNAC4 IRF2-DT RLF CNTN1 SMAP2 ENSG00000273299 ENSG00000272677 PSMD4 PLEKHA6 RNF7 ITGB1 UCK1 DYNLT2 FIGNL1 GPR107 UBLCP1 DTWD1 ENSG00000219993 LINC01569 SNORD45C
ANKRD16 CLP1 JMJD8 EIF2S2 MIR200CHG BICRA SRRM2 NOL8 MPC2 MRPS26 THOC7 TUT1 COMTD1 TDRKH LRSAM1 MSANTD3 STAT5B ENSG00000242073 CYB5D2 ENSG00000238755 ARL6IP5 PMAIP1 ERC1 PIAS1 RMP64
TMEM30A-DT HACD2 RMND1 ANO10 AL109614.1 TOR1A AC015726.2 MIR6781 PAQR3 AC078846.1 MRPL10 PPP3CB-AS1 HERC4 MRPL46 NRDC CHD1 XRCC1 BBS5 BMS1P4 PLS1 RREB1 PLEKHJ1 TRIM4 PHF13 AC005486.1
ENSG00000258101 ENSG00000279161 SKI GPBP1L1 CKLF CARD8 MBD6 FKBP15 MIR4519 EFCAB10 PHF20 PPP1R12C GALNT10 SUPT7L THAP10 EHMT1 COLGALT1 RHOA RDH10-AS1 ZNF280D C3orf38 DNAJC17 AC005696.1 SKAP2 ACOX1
BCKDHB UTP4 TMEM35B F5 VAMP4 MID2 MNS1 FAM234B WAC SLC71A3P CAB39 TIGAR SREK1 AARSD1 PRCC SNX21 CHCHD1 MRPS27 TAP2 DUSP11 IL5 DLG1-AS1 B9D2 RNPC3-DT RPS5
ATP1B3 CIBAR1-DT CCNB2 SSBP1 TUBA1B ALDH1A3-AS1 ENSG00000261553 KDM4C ARAP3 PIK3CD CSNK1D PRDM10 ZNF827 FLII CCDC18 KHNYN ENSG00000133961 NUDT21 MRPS21 FCGRT ENSG00000250264 TPT1 TENT5A PCYT1A ZBTB4
CYB561 LOC124907725 ZNF490 HNRNPL AAGAB ANXA2R PABPN1 PRSS23 SMIM5 MSH5-SAPCD1 HSPE1 LOC124902860 MIR3188 ECHDC2 UQCRFS1-DT XPC P3H1 RGL1 SLC35A4 RELL1 AC005229.4 RRAS2 TRAP1 ATP5F1B PRPF40B
FZD9 PSMA3-AS1 ENSG00000223508 ENSG00000270982 ATPSCKMT KRABD2 UPP2 ENSG00000254635 PKP4 EXD3 AGTR1 ENSG00000226864 EMC1 CADM1 PSCA ZNF564 XPO5 UGGT1 CHST12 RASSF10 NR2F6 IL11RA LINC03051 CHTF8 EIF4ENIF1
SOCS6 EDEM2 ATF4 CDC25A YIF1B ORC1 SPECC1-DT TRIM24 PRR7 RNU7-1 ENSG00000229766 FNTA C2CD2L RBAK OXA1L INIP ANXA6 POLR2G TULP2 HRK AL132712.1 CNP LTO1 ENSG00000267001 ZBTB33
ATP1B1 MRPL50 PDXDC1 PDE3A CAPN7 L3MBTL3 EED MALSU1 POLRMT PLPBP LACTB2-AS1 DZANK1 AC090181.2 COL6A4P1 AC073050.1 AL645608.1 ENSG00000239265 AURKA IL1R1 JMY CD59 ENSG00000266865 CDKL5 DNAAF2 ALDH18A1
DOCK11 CCNI RDM1 TM9SF3 LOC100507250 KIF18B ENSG00000223473 GLIPR1L1 OGG1 KPNB1-DT PROS1 KICS2 TCEANC HNRNPUL2 ENSG00000277511 JOSD1 RCN1 AKAP12 EHBP1 IQCH-AS1 ATP7A RNU6-1 AP002478.2 DYNLT2B LINC00881
TRIM47 RPL37A-DT SAP30BP ANKHD1-EIF4EBP3 UGCG MAML2 NME1 TMEM91 PSMB3 DDIT4-AS1 BBS1 RSL1D1 GPAT3 PHACTR4 RIPOR1 SYS1-DBNDD2 MRPS31 STX2 CD274 PJA2 AC002470.1 TAX1BP1-AS1 ENSG00000256646 ARID4A FDXACB1
ANXA2 TAOK1 MYADM ARFIP1 AC009041.1 MEX3C GSTCD UBAP2 ACVR2A PFKFB3-AS1 DENND6A VLDLR-AS1 ZNF217 TRAPPC4 TMOD3 COQ10B SEMA6A AC020922.4 SLC35F3 MGAT2 MRPL15 NOXO1 PRRT2 CDC42SE1 VCF1
COQ8B AC090971.5 CDK2AP2 ENSG00000257921 LINC00473 PPIA ENSG00000214796 DCAKD DIABLO ENSG00000224358 RNFT1 APPL1 MAD2L1BP THEM6 FSCN1 AP3M2 TM4SF19-AS1 PERM1 GTPBP8 TMEM198B AC116021.1 EIF2S3 ZBTB37 ATP6AP2 GTF2IP4
ENSG00000256083 SLC30A5 RGS20 MRPS23 SNX10-AS1 SLC25A30 ATXN7 SELENOT UBE2N RMND5B HMOX1 DENND5B PALMD SLC43A2 CHD8 AL359710.1 NUTM2A-AS1 DUSP8 RCN2 NECAP2 CCDC85C SEC11C CDK11A CALCOCO1 TBL1XR1
ARRDC1 MAPKAPK5 DACT3-AS1 NORAD ZCWPW2 KIAA0753 SNORD48 EIF3A CAPN15 GALNT2 WDR82 NUP93-DT NRBP1 ENSG00000228144 CHMP4A SMAP1 H3C9P HSPB6 RASSF1-AS1 DPYSL2 LOC124900275 TAPT1-AS1 TRIP4 RNF168 NDUFB4
HNRNPA1 ST8SIA4 SUCLG2-DT ZNF181 CD46 SEPTIN7-DT SNX1 SPNS1 DLGAP4 PICART1 DDX31 ITPR1 COP1 AC009061.1 MED7 AL158151.4 ANAPC15 CAP1 ENSG00000259564 ERICH6-AS1 DPY19L3-DT TUBG1 ENSG00000250762 AC079305.1 DDI2
LNCATV ASPH AC013565.3 ENSG00000188223 EIF3B AC007250.1 AL022313.2 NR3C2 USP24 CDK4 MRPL33 STIM1 SUSD6 TBX6 ASXL2 ENSG00000258010 CLSTN3 FAM185A NARF-AS2 RPL11 BYSL POLR2D GNB4 CYP2S1 WASL-DT
HNRNPC NFE2L1 ROCK1 U47924.2 DNASE1 TOM1L2 TBC1D32 LOC101927572 TADA1 ENSG00000230021 TK2 ATPAF1 AC004825.2 CEP192 FBXL19-AS1 MFSD8 RAB12 ENSG00000272525 KCNC3 PLGRKT MIR4425 ENSG00000274798 GZF1 ZWINT DNAAF3
TMEM50A PIK3R2 ZBED8 COMMD3 TRHDE LINC02029 TRANK1 SLC61A1 GEMIN6 LIPT1 PHIP PSMB9 CKAP2-DT CRLF3 RNVU1-3 ENSG00000258325 ZKSCAN5 MINDY2 ARF4 H1-10 NME7 CCDC163 MAT2A NANOS1 KAT5
GAK SGSM2 MIR762HG SUPT5H ENSG00000278013 EIF1B DHX16 ALX1 TNNI3 MNAT1 HDAC7 FBXO33 DNM1 USO1 EIF2B4 ZNF224 TM2D3 NAGK LOC105376060 SLC39A9 ZNF708 SH2D6 CEBPA HTT ENSG00000262660
Z94721.1 SLC60A1 HSD17B1-AS1 RPL35 RDM1P5 ENSG00000269961 ENSG00000254348 B3GALT9 ZNF714 ORC6 CCDC12 RPIA TMEM179B SNORD25 BAG1 ZNF789 PPP1R3B LYPD1 MIA2 RN7SKP114 AL592166.1 HCFC1R1 CAMKK2 AC008115.3 AFG2B
FOSB LINC00853 SHPRH LIF-AS1 ST3GAL5 NCS1 AL162386.2 MTHFD1L MC1R MARCKS WARS1 CAB39L ENSG00000260233 PFN2 PINX1 RPL26L1 NAGA IL6ST-DT VAV2 AC118755.2 LEMD2 ZSWIM7 SFSWAP COQ10A RNU11
IL18 BAIAP2L1 HECW2 SHISA5 ENSG00000270673 PPP6R1 TMEM169 AL157904.1 LINC01843 GRK4 ENSG00000280367 ENSG00000272647 IPO8 ENSG00000272556 ENSG00000228432 UNC93B1 SCAMP3 GPS1 KRCC1 NUTM1 DPM3 PDGFA CARNMT1 AC017083.1 FGF18
MIR4740 POLK USP34-DT ENSG00000223734 CIAO2B PUS10 TOX4 ENSG00000236333 GPR137 TMEM8B ENSG00000267905 MYL12-AS1 TMEM116 ENSG00000221990 CDH4 USP10 SERGEF NPTX1 LATS1 SMYD5 ENSG00000257512 PIK3R3 ENSG00000270761 APOLD1 AC114271.1
PDE4DIPP6 FKBP2 NDUFB2 ANXA8L1 DMAP1 AC068831.6 TCEANC2 ETS1 MIR27A MCOLN3 XRCC3 MIR31 CIMIP6 EFNB1 CCNE2 PISD RPL8 RN7SL653P FBXO16 MAF SLC35F2 RCOR3 INVS LOC100421751 RCL1
AGFG1 G2E3 TMEM70 KLHL12 MAML1 EMD LANCL1 SNAP23 STUM EZR PAQR4 ADSS2 EPM2AIP1 PHC2 GLB1L MOK THSD4 ACSS3 NRARP BEST3 SNAPC3 PARVB RPL23AP75 NME1-NME2 ENSG00000258653
KANSL1 MTRFR MMS19 SRR MLLT3 YARS1 ENSG00000279689 SLC25A5-AS1 HSPA2 WDFY3-AS2 NDUFB5 CCDC137 ENSG00000272269 NEDD4 ZNF839 ZNF267 JAZF1 SLC16A1 YME1L1 RMRP PRKAG2 AC118553.1 GPATCH2 DDX3X SOCS2
CNPPD1 UCHL1-DT MAP2K5-DT EEF1G ENSG00000235501 ENSG00000257379 NSMCE2 VGLL4 ERP44 RPL3 RSPO3 FXR2 ENSG00000245958 ENSG00000225511 LUC7L2 FLCN USP25 STAG1 PABIR1 PLEKHA4 AC022784.3 ZNF460-AS1 SLC43A1 AC108134.2 PGAP2
NFU1 EOLA2 STYXL1 LRP10 RPS12 SMARCA4 ZFYVE21 LINC01864 NFKBIA ENSG00000249673 ALG6 LARP1B GTF2E1 MBOAT7 BX323046.1 DDX41 RPUSD4 SPAG7 SOS1 TIMM9 IRX2 CELSR3 PTBP2 PSMC2 RAB33B
PPT1 C11orf96 IGF2BP1 GIPC1 DENND6A-DT MRPL32 RILPL1 PCDHAC1 KCTD13 PLA2G15 R3HDM2-DT PITPNA UBAP1 LOC124903931 TPBG ARHGEF28 ZNF764 FADS1 PFN4 WDR97 GSEC ENSG00000245281 HIRIP3 GET1 PPA1
AC073046.1 AMD1 LNPEP CPE CDHR2 INPP5A ZSWIM9 ASNS ENSG00000278144 PKP2 LINC01273 ENSG00000223725 CCDC122 MYO1C ATF1 COPS7A ARHGEF10L TTC1 EHBP1L1 AHCY NEDD4L SUGT1P4-STRA6LP-CCDC180 ANKRD11 SLC3A2 ZC3HAV1L
TRIP11 SPAST AHI1-DT CPLANE2 TEFM PPP1R16A EXOC8 ALG1 GOSR1 MOB1B IMP3 ARL6IP1 FRA10AC1 AL022315.1 SMAD2 GLIS2-AS1 SLC52A2 CPOX ARMC7 ZBED8L MT-TA SMIM15 NSFL1C RAD23B ENSG00000229831
PLEKHG2 CCT5 DCAF5 RPL21 ZDHHC24 CNKSR3 ENSG00000279809 ENSG00000241456 DMTF1 NETO2 ACSF2 AGFG2 ME2 AC015849.2 EPM2A ATXN2L RPL23 ENSG00000245750 FAM81A ZNF580 SMAD6 ENSG00000253535 SERPINE2 ARHGEF9 EIF2AK1
VPS29 DGKZ ENSG00000249740 AC098850.2 ENSG00000260657 PDK2 RNF20 TAFAZZIN UFL1 TSR1 SGK3 DOLK GHET1 INAFM1 POU2F1 ZNRF2 RACGAP1 LANCL2 ZFAND4 ZNF777 PLD3 ZDHHC4 AC011374.1 COA6-AS1 HSPA5-DT
WDR86 RIC8A TSC1 GID8 DEDD2 ESR2 PRKAG1 ENSG00000228323 TTC32 UBALD2 IGF2BP3 KIF13A REPIN1 ENSG00000259098 ENSG00000235586 ENSG00000237436 S100A6 ENSG00000279021 IDE ATF6-DT NKIRAS1 PEX13 CHLSN CD151 DGKA
KCNN3 DIP2A SHOC2 CCDC14 TMEM183A PLS3 SNRPA CCDC146 NOX5 DNHD1 UMAD1 PURA YAF2 SLC31A1 ENSG00000248503 DUSP3 CSPP1 ULK2 ACHE ENSG00000265257 CCSAP ENSG00000228274 CBR4 AKT2 TTL
AC090970.2 MIR5188 MSMP MRPS30 COPZ1 AC015936.2 CPEB2-DT BLTP1 AC144836.1 FTSJ3 ENSG00000222438 ZBTB12 WDR81 ENSG00000218586 FST SLX4IP HERPUD2 ACTG1P25 HOXA6 ENSG00000248334 ENSG00000240435 TSTD2 ACTB PHF21A HILPDA-AS1
BASP1 UTP23 MSRB1 BIVM ENSG00000272645 CHMP1B HAUS5-DT ZNF484 TAF12 SLC25A23 SPINT2 SACK1E YIPF2 UPRT ZNF780B C8orf44 CCT6A TGIF2 POLR2H MOAP1 ENSG00000244573 HTT-AS DSC2 MFSD6 ZNF33A
NTN4 UNC13B PRR11 SNORD38B CLCN5 TM9SF1 AGL AC133550.3 IAH1 IFRD1 DOCK8 IFTAP SRI UCHL3 POLR2I BRD9 ENSG00000230400 RAB10 VTI1A HYOU1 ADGRL3 MYLK GORASP2 AC116025.2 DENND4A
CLGN SNAP25-AS1 PDE7A BDP1 NT5C3A CLTC YBEY PIP4P1 DDIT3 PTGR1 SLC39A1 NIP7 EXOG FKBP1A CCDC82 AC027644.3 SMG1P5 FGD6 RWDD4 AC096649.1 BCOR MOB3B ENSG00000213997 SBF2-AS1 AC099344.2
ENSG00000233871 LRP3 KIF14 PARP14 PELP1-DT FYTTD1 C7orf25 MAMLD1 DSTN CAPN10 CINP ASH2L HAS2 ZNF285 ZBTB5 HSPA2-AS1 TMEM259 TMEM43 ENSG00000181135 SNX11 CDC14B RIOX1 IFT70B BNC2-AS1 ENSG00000227398
PTGR2 GBX1 CLOCK HHEX AL359711.2 ZBTB1 SCAF11 PRR13 ZNF503-AS2 FRMD5 CACNB1 DYNC1I2 PIDD1 SNORA24 ARRDC1-AS1 DAP COMMD1 EML2 ITPKA DCP1B USF1 POLR2J4 TMPO-AS1 RESF1 KCNIP2
RNA5S17 GOT2 SEC31A KPNA2 HSPB1 CRIM1-DT HRCT1 AARS2 TMEM184C ENSG00000261832 CDS2 TP53INP1 LTA4H UBC ALDH7A1 HUNK PSMB6 C1orf105 KIF2C ANKRD26 AC114812.2 POLM DHODH CCDC83 BLOC1S2
AMZ2 FANK1 CYB5R5 LOC107986448 UQCC5 ENSG00000273129 ENSG00000275386 SNX30-DT ADRA1B CCND3 ENSG00000280571 BTG2 TRIM36 C21orf58 ERVK3-1 ZKSCAN1 ABCA7 MED25 BECN1 ACAP2 SUMO2P13 EIF2AK3-DT SNORA14B RABAC1 NFIC
ATG12 PTGES3 SNRNP48 RPN2 NPHP3-AS1 TRAPPC13 DRG2 FANCI ZNF12 DCUN1D3 RNF169 TRIB3 ANKRD46 DAP3 KCTD1 ENSG00000262099 GDE1 AKR1A1 FBXO5 KIF2A AC010205.1 ORC4 CCDC126 ENSG00000273677 ADAMTS17
RAC1 U2SURP-AS1 LOC124905258 LRFN4 P3H2 EEF1AKMT3 ZNF500 MPDZ CAPNS1 GTF3C2 ENSG00000277764 ENSG00000271698 MYPOP NRSN2-AS1 ENSG00000259251 ASNSD1 CUL3 NEBL BLVRB CBX3P2 XPNPEP1 MYO1E XPO7 TOE1 TMEM143
CCDC68 MMADHC-DT JMJD1C-AS1 ERLN C12orf76 DIP2B GSK3B-DT SNU13 ATP6V0A1 TRAF3IP2-AS1 WDR45B NAIF1 ENSG00000174840 NUMBL INTS7 IFT57 SLC25A25 LOC284788 BRCC3 EVA1A ENSG00000166848 ZNHIT6 GTF2IP12 D2HGDH STEAP1
DDB1 ZRANB3 CFAP36 PLA2G12A PSMD14 ING1 ERBB2 LMBR1 MRPL24 CYBC1 COX5A AP001178.1 CDKL2 SLC37A4 MAP7-AS1 CNPY2 SLC25A36 ZNF335 RPS18 ENSG00000229291 GIPC2 NSMCE4A CHML NOL10 GTF2B
ENTPD4 ENAH ENSG00000196741 PRPF38B SBNO1-AS1 DDX59 VASP VANGL1 GLUD1 STAG3L4 RNU6-8 RPAP3 IMPA1 CFL2 OARD1 PIEZO1 AC233992.1 ENSG00000270024 HSD11B2 GNAQ LOC100506235 RAB1A NRP1 RARS2 HIP1R
CEP120 EGFR PRICKLE1 NAAA SEC14L1 RNF4 HIPK3 UGDH-AS1 PI4KB SMARCC2 ENSG00000270411 LINC01431 TAGAP-AS1 ZNF576 RN7SL784P REEP4 HNRNPH2 SSR4P1 AKTIP ITGB3BP SEC23IP DIAPH1-AS1 CRKL MEGF9 ID2-AS1
POR NBPF12 ENSG00000282381 AP002770.1 PFDN2 SPEN TNFRSF10B SLC30A6-DT TRIM14 AC074032.1 TTLL11 RPL22L1 GPX4 RPN1 OTX1 ENSG00000255992 MTHFD1 ZNF605 PRPF40A PIK3C2A AP003900.1 AC009961.1 TIGD2 MIR4999 EYA3
MCM2 PAICS HNRNPA3 SAE1 RPL24 RTL10 DENR PHLDB3 FCHSD2 DCTN2 MRS2 AL157888.1 HELB MXI1 RNA5SP440 STAT4 EEA1 PABPC1 PSMC4 SNX33 LINC02042 LOC105370047 DUSP14 ODAD1 METTL25
SIGIRR CTDSP2 DPP3 MRPS5 DCUN1D2 RNU6-913P POPDC1 NDUFA6-DT SIN3A RMDN1 PSME3 BTF3 FGFR1OP2 PPP4R1 GFPT1 USP6NL SAFB2 PPP1R14A LINC02288 AL160411.1 TCF25 CNTROB NPRL3 AC239799.1 MRPL58
FOXJ3 UCHL5 AC099524.1 AC087164.1 RFFL STRADB MKNK1 FKTN-AS1 RNPEPL1 CDC40 DLG1 FAM241A DMKN MGAT5 COX18 PIGK STXBP4 HMG20B DLX4 ZNF546 CCDC174 TIAM1-AS1 NUSAP1 BCL2L1 PUS7
ZNF45 RAVER2 CEP250 ENSG00000224441 ENSG00000225264 AC106028.2 MCAT NAA50P2 ENSG00000258924 MAEA NIBAN2 TYW1B ENSG00000279660 RPL7AP12 SRP68 PMS2P3 HNRNPLL NDUFB10 ENSG00000264488 SEH1L ATAD2B LAMC1 ACD G3BP2 VPS45
ENSG00000277830 H2AZ2-DT JAK1 PCDH9 SCNN1A BIN1 FAM13A ENSG00000268889 RPS23 DHX8 LIG3 MAPRE3 KPNB1 AC013726.1 CCNL1 DOCK9 TNKS2 TLN2 H1-3 SPATA2 RPP14 FOXJ2 STK38 MRPL30 GRK6
PARD6B ENSG00000272980 CBX8 AFF4 BLZF1 AC243585.2 H2AC14 WIPF2 POFUT4 NFIB NDUFA12 RAB8A AL360182.2 LINC02166 CA13 GDF15 OSMR GNB2 MIR3680-2 WDR45 HSPA1B LINC01567 SEC63 SMG1P3 PLEKHH3
PPP1R18 AC008735.2 FOXA2 RNVU1-28 MYO19 CATSPERG MARCHF3 USP48 AL589765.6 ANGPTL4 ENSG00000228322 AC010980.1 CCS PDCD10 ENSG00000271855 UHRF2 CARD19 POLG-DT SECISBP2L KCNN1 ENSG00000272139 AC005540.1 ENSG00000257767 CCDC9B NDUFS4
ZDHHC2 DCTD CRIPT ZNF581 CDK13 MLX PIGF CDC14A MMP16 C14orf119 RNF44 ZNF703 C3orf52 SDHAP1 SAMD4B ERH ENSG00000278050 TMEM126A ZNF195 MISP3 MT-ND6 FXN GCA EEF1A1 MT-TC
CEP83 LRWD1 SLC7A6OS C9orf85 TNPO2 SLC7A6 TRMT6 DPH6-DT PRDM10-DT ITGAE MAPKAPK3 HABP4 C1GALT1C1 PKMYT1 ENSG00000269968 AL137060.3 BIRC3 AC079384.1 EFNA5 YTHDF2 PCOLCE-AS1 MRPL40 LINC02352 MARS2 RNU1-6P
ENTPD1-AS1 MRPL16 NUDCD3 ENSG00000205534 MPP3 IL4R DESI1 AL161772.1 FAM193A C1QTNF6 ENSG00000254010 CMC1 METTL5 TRIM25 RFC3 EMC10 CAAP1 DAG1 RBKS TRPC1 CNOT6L NLRC5 GREB1L CCDC150 RNU4ATAC
TMPOP2 UBE2Z GSE1 ENSG00000267340 RANBP3 TUBGCP3 PRMT9 NDFIP1 SLC30A1 NT5C2 HEXB CHPF2 NSUN6 ZEB2 MIR4716 ESRRA THAP4 TMEM60 CSGALNACT1-AS1 TRIQK FNDC3A ENDOV PAQR9-AS1 TOR3A EMC8
CSNK1G3 SLC25A19 NCSTN PPP1R12A-AS1 FAR2P3 RPL15 TTC41P ACTN3 LOC100652758 MAN2C1 NUP133 FAM133B BBS2 PNPT1 MAN1B1 MOB4 BEND3 SNHG15 ENSG00000260081 KIN LINC00474 ENSG00000253893 ADAP2 CADPS2 TRMT112
SCARNA16 EGOT ENSG00000259060 PCMTD1 PTGES3L-AARSD1 MRPS18B GDPGP1 AC026461.3 KLHL2 AC011466.1 TMUB2 PNKP CYB561A3 SHROOM3 AL445471.2 SNHG1 TRIM46 NSMCE1 KRT7 LTBP2 SEC24B MTCL1 DNAJC25-GNG10 IL15RA MID1IP1
EXOC5 PAXBP1-AS1 PIK3R1 PPP1R12A AC010761.6 AC004895.1 CFAP61 FAM86B3P ENSG00000228043 DNAI4 BHLHE40 GPD1L DENND11 FCHO2 AC108002.1 CDADC1 ENSG00000256514 FERMT1 HASPIN PMEPA1 SPRED2 AL132857.1 FAM171A2 COX4I1 ATF7IP
NUTF2 HDGFL3 ENSG00000263370 ENSG00000259577 ENSG00000243300 CDH2 ENTR1 LINC00941 FBXO28 PCNT RFESD MIPEPP3 AC009309.1 RSRC1 UBOX5 NDUFS6 SGF29 ABCA17P ZNF41 PNO1 RAB11FIP2 ITGA2 MPHOSPH9 KAZALD1-DT BCL7C
NDUFAF3 LOC124901355 FANCL ERO1A NR1D2 CHILL1 ZNF451 TMEM115 MTHFD2 SOX2-OT ATP6V0E2-AS1 LOC124904890 POLR3B TRIT1 TMEM80 MIR1915HG VPS28 ENSG00000224897 URB1 CATSPERB LIG1 ORMDL1 GOLGA8M PYCR2 SLC25A10
TMEM14C ANP32B PHF23 RAD21-AS1 ACAD8 PLK2 AC111149.2 DNAJA1 ERCC4 MIR100HG LASP1 AC132872.3 AC011445.2 AC147067.1 SNX10 PMP22 ING2-DT GOLM1 RND3 TEAD2 ENSG00000151327 R3HDM1 ZBTB6 DHX33 RFNG
MBIP VDAC3 CENPS TECPR2 LIN52 ENSG00000163156 PDE6D SBDSP1 ADGRG6 RPP38 EOMES PMS2CL AC009088.2 ENSG00000225739 AP3S1 RAB5A NET1 TTC19 PIERCE2 THNSL1 SETD2 NSD3 CROT LCMT2 SEMA3C
PKN2 TCHP CIAO2A ENSG00000144785 RPL23AP6 DENND4C ENSG00000273272 RPL36 ENSG00000272741 AL662844.3 C12orf43 RAI1 TARBP1 MYO6 ETHE1 PPP2CB AC010761.1 OSBPL11 ENSG00000236269 LOC124904695 CISD2 AK6 ENSG00000260774 MRPL20 KPNA4
OR7E14P TMC4 PKIG ENSG00000269921 CLK1 LBHD1 MORF4L1 DUSP16 KIAA1191 ENSG00000225506 BBS4 WDHD1 AC084125.4 TUFM SPMIP4 PLEKHA8P1 PEX26 E2F4 LOC112268252 DLEU2 MAVS GCLC LOC127814295 GABPB2 CHD9NB
KIF11 CDKN2C IGF1R CTSC RPS26 CTDNEP1 CCPG1 BCL2L11 RNASEL AP4M1 C2CD3 NYAP1 YWHAZ LRRC28 POP5 ANAPC10 NLGN1 AP000892.1 CYP20A1 PGBD4 NAA16 MEF2D SMIM29 LYNX1 JMJD6
BICDL1 SNORA80C GRID1-AS2 ARID2 JMJD4 AL645608.8 HDAC2 ARHGAP24 AC067750.1 ENSG00000258077 RIPK1 DPH5-DT SRSF11 NAP1L4 RPL34-DT TWIST1 ENSG00000186493 PAX2 PPCDC CACNA1G AC026785.3 TSPAN3 PPP5D1P GIGYF2 ATP5MF
ETV4 SSBP3 SOWAHC KIAA0825 FAM169A CTRC ST20 KDM6A EPS8L2 POLE3 RAD50 TPK1 POGLUT2 HOXA1 OSBPL3 MRPL44 RHOBTB2-AS1 NUB1 ENSG00000218048 IFIT5 TMEM86A SLC25A32 ARHGAP35 UPK2 ARID1B
ENSG00000187534 SEC24B-AS1 GSTP1 ENSG00000258048 MIR5684 RBBP5 ENSG00000267519 GJD3 INO80D NSMAF ECE2 DCLRE1C GYG2P2 ENSG00000253549 MIR4674 SLC25A13 SCLY WIPI2 LINC00467 WDR31 ENSG00000233937 LOC124902769 QSOX1 TRPM3 AK1
DR1 HEXD ABHD2 CLCN3 RNU6-800P SLC2A1-DT DYNLL1 IDH3G LINC01275 CDK5RAP2 FBXL5 C14orf93 ABHD8 DOK4 ZNF383 PGK1 ENPP3 RPS14 XIAP SPAG4 MCM3 CDC42BPA TMTC3 RBM4B PELI3
COL27A1 PTPRK CANT1 ENSG00000198211 PCTP ENSG00000280042 ADAM17 SERPINE1 FBXO17 ZCWPW1 CLPX LRRC36 ENSG00000272502 NRTN AC027682.6 FAM228B MT-TY DOT1L FOSL2 ANKRD52 SMCR8 ZNF3 ZNF92 DYNC2I1 COX6C
CEMIP2 IDI1 ZFYVE19 NCAPD2 AAMDC GATAD2B EGR2 VILL MRPL35 MBOAT1 ARID5B CHD1L SPX IFT172 VPS37D ENSG00000225813 ENSG00000267261 PSMF1 ENSG00000257155 ENSG00000272916 NDUFA8 ZFP37 AC005614.1 SLC8B1 CAMK1D
AL359182.1 RPS6KA1 ENSG00000260526 ATP2A3 PTENP1 ALOX12B UBE3C ENSG00000276185 NDUFAF5 ENSG00000204860 PGLS AC016027.1 CCDC184 LINC00240 AC069234.5 AC016405.2 SETX PCMT1 RPF2 IPO11 PNRC1 TSEN15 ENSG00000245322 GANC MINDY2-DT
AC015802.4 RNF40 NBN MTF2 CD99P1 DDX17 EFEMP2 KANSL2 SMAD5 BZW1 DCP2 PRKACB SPCS1 DRG1 GRK5 PARD6A HSPA4L CSRNP1 SMC4 GUK1 LINC01011 RAPGEF5 SLC25A21 MIRLET7I Z98752.4
NRIP1 GNRH2 STK4 CNOT7 TMEM167B ENSG00000254791 GFOD2 B4GALNT4 ALKBH8 GPR180 PRSS12 BICRA-AS2 EIF4G3 SNORA21 KRTCAP2 ZNF627 DBF4B S100A16 APLP1 INGX EIF4E CRIP1 AC005256.1 FTX RAB2A
B3GAT3 SLC35C1 PIH1D2 PSTK CALM3 SLC2A4RG CCT6B ZNF670-ZNF695 SNRNP70 RAB11A SOCS2-AS1 AC084125.1 RPS4X IKBIP NAPB PCNP FAM234A ARV1 NUDT8 ENSG00000278077 FPGT-TNNI3K CLDN12 ENSG00000280211 UBAP1L CSTB
NOP14 ENSG00000242242 ATXN7L3B GBA2 SLC12A7 ENO3 ARF3 NPEPPS XRN2 PSMD8 DENND1B IL6 VPS13B STXBP1 ENSG00000260274 GPCPD1 PLEKHA8 SAMD13 THNSL2 WDR12 SRSF10 NPTXR PWP1 HIVEP2 ENSG00000111671
KIFC3 ZNF337-AS1 RAB28 RGMB RC3H2 PCYOX1 TMSB10 LOC105372988 NIPA1 ENSG00000231441 THYN1 WNT7B NFAT5 CDK19 RNVU1-14 TMEM216 IRAK2 UBE2R2-AS1 AC114956.3 ENSG00000279322 INTS13 GYS1 PTRH2 ATXN1 GOLT1B
AL160408.4 DUSP19 CDKL3 GALNT13 RNF19A SYNGR2 TRA2B ENSG00000254929 RABGAP1 TAF7 ENSG00000256030 DYNC2LI1 MBNL1-AS1 SMIM13 ZMYND12 UBASH3B SACK1D COMMD2 TTLL7 SOBP TXNDC16 GSTA4 AC023509.3 ENSG00000223653 SIRT7
NCEH1 OPN3 HNRNPUL1 AC005779.2 CTSB PTGES3L SRSF2 AC005324.5 ENSG00000228265 MAP3K8 ZNF324 MIER1 CEBPB ICE2 GCGR RABIF CHAC2 AL583722.2 MRPL47 SPHK2 ENSG00000272888 MIR4673 ZNF207 ABTB3 HPS5
ENSG00000239445 STK4-DT SEC61G ARHGEF1 ANLN PMS2P4 LHX1 VAX2 ABCC2 ATP13A3 POLH GGT7 ZNF699 ARHGAP12 CSK ENSG00000281010 FREM1 RAB33B-AS1 NOP2 SKAP1-AS2 RIC1 ACTR8 MORN5 INTS10 KIAA1958
MLF1-DT PLSCR2 SNF8 CASD1 TRMT11 ENSG00000267335 EIF3J CYFIP1 RILP SNORD27 SETDB2 FBXL19 ZFAND3 ARRDC2 DARS2 SEC61A2 SAMD4A TBCEL DYNLRB1 LINC02762 AC008875.1 ENSG00000244153 ZZEF1 ENSG00000206120 LPGAT1
LINC01270 METTL17 TIMMDC1 ZNF281 SPECC1 ENSG00000267180 ENSG00000182621 CRIM1 ANKRD11-AS2 METTL23 ID2 GTF2I-AS1 PPP1R13B-DT JTB NR1H3 ENSG00000276784 SGTB FOCAD-AS1 FAM199X SYS1 TM7SF2 ST6GALNAC2 AC010307.3 SARM1 NKAPD1
HSD17B8 SLC38A10 DTL TGFBRAP1 AL354824.1 ENSG00000279198 NUP88 AP003068.3 ARHGAP40 HMGA1 CHPT1 ENSG00000259475 ITFG2-AS1 ZFAND5 MIR4727 KLHL36 ZNF337 MBD5 CCDC117 NUDCD1 EGR3 TIMM8B ALDOA ZBTB44 AC104506.1
PTCD3 PKD1P6 L3HYPDH CCT3 TIFA ARSJ FHIP1B ANKS6 ENSG00000273004 ENSG00000223745 TP53TG1 ENSG00000270868 RPAP2 PRDM16 METRNL COA6 ENSG00000258957 H2BC13 MET SNHG10 NUDT1 BTG1 ZNF251 POC1B-GALNT4 TBC1D23
MYO18A PPP1R9A PLXDC1 YES1 RNF146 EIF2A AC026202.3 NDUFA6 SND1 TNPO3 CRTAP EPRS1 RPLP1 TATDN2 AL139288.1 PPFIA1 ENSG00000256377 PTPN23-DT CWC25 DIO2 WDR53 ENSG00000267395 PRPF39 AC005288.1 TADA2A
SRCAP-AS1 RNFT1-DT POLR1E ENSG00000257252 ZMYND11 NLE1 AAR2 COPB1 TWF2-DT STK17B GLDC SLC25A39 SNRPA1-DT SPPL2A NIT2 C1RL ENSG00000213160 SHC1 SCAMP5 LENG8 ZBTB20 BCAP31 AC009269.5 PRDX4 ENSG00000254732
TEX2 AL391262.1 SLCO5A1 PPP4R2 ENSG00000278822 CHRNA5 TMEM132A MTHFR FAAP24 CLIP4 MXD1 CSNK1E REV1 WDR74 NOB1 BIRC6 UBN2 CNTLN CRTC3 AC008115.1 ENSG00000215840 NEK9 CDV3 ALG14 ENSG00000257808
CHEK1 NAV1 CDC37L1-DT XXYLT1 ENSG00000262001 ENSG00000273297 MAP2K4P1 LINC01433 LOC647132 VAX1 CUX1 SPG21 SNHG32 IRX5 UGP2 AC007029.1 ENSG00000269476 CD44 NFIL3 TMEM9B SNRNP35 MON1A PCID2 AL139412.1 ETAA1
PMS2 ATP6V0D1-DT CCDC57 CUL2 EIF2D EGLN3 NFE2L3 ENSG00000271040 TTC33 C17orf100 KPNA3 DIS3 LOC105370532 ZNF704 VOPP1 ST13 VPS50 NCOR1 AGPAT5 AKAP3 CAPRIN1 CCND1 ITGB5 ENSG00000245904 PHKB
ENSG00000272192 PDZD8 DNAJC3-DT LHX1-DT PPP1R35 SECTM1 ENSG00000159216 ENSG00000237980 DDX1 SCML2 OSBPL1A RN7SL1 WDR91 MRPS34 PPM1M CPD MEPCE MANF ANGEL1 POPDC1-AS1 AC034102.3 THAP7-AS1 MALAT1 BAX RETREG3
ITPK1 RNF19B GSDMD CFAP298 ENSG00000257839 RAB2B MTCP1 SPRY1 RNF213-AS1 FAM178B SH3GLB2 MNX1 CEBPA-DT ZNF843 MRTO4 ENSG00000224321 CAMLG GALNTL6 MAPKAP1 SIRLNT TSPAN31 ANKRD36 FUS MAP3K9-DT OLMALINC
GLI1 ENSG00000254812 ACBD3 AC021016.3 MGAT1 ENSG00000260519 ENSG00000280414 EBPL CHAF1A SH3RF2 EMB AKAP9 HCFC2 MIR3159 RPL27A PSMD14-DT CAPN2 MKLN1 LOC100130612 FSTL3 CENPL RRAGC-DT KCNH1 ATP5F1C MRPL36
EFNB2 GLE1 DNAAF4 TNFRSF12A PVR TBX2 MCM9 ENSG00000180385 MAN1B1-DT M6PR MIR4479 IFT140 MLLT10 CHIC1 ENSG00000255136 ZFYVE28 INTU AL663074.1 AC087749.2 ANKRA2 WDR70 COG8 SELENOH FNIP1 ZNF821
USP31 ENSG00000251445 ARHGEF2 NUDCD2 PDCD11 ACVR1C CDK12 GOLGA4-AS1 ENSG00000246323 MARCHF9 RNF167 GPRC5D-AS1 SLC2A8 SMARCA2 SEMA6A-AS2 C11orf98 ENSG00000283590 FBXL6 POFUT1 KLHL25 H2AC12 TPD52L1 SULT6B1 LIMS1 ERBB3
RBM45 DYNC1H1 AC010223.1 CBX5 NUDT4 CDC20B AF131216.4 MBLAC2 CCDC127 AP001160.3 PSMG4 NRG2 MAHAC LYPLA1 ENSG00000269054 ENSG00000265008 AC110769.2 ENSG00000245694 FAM135A TMX2 RIN2 FAU KCTD19 SYPL1 GPAA1
TAF1C LRRC14 ERAL1 AL353803.5 WDR41 NT5DC1 AP005137.2 DCAF17 ONECUT1 C1orf56 GTF2A1 CUL9 ENSG00000215790 ENSG00000275294 ATAD1 CAPN12 NFE2L2 HMGN4 ENSG00000274322 SH3RF1 FBXL4 AC242426.3 CDT1 PHKA1 RNPS1
NOC3L LDHD S100A4 NR4A1 PIANP ANKRD27 ATPAF2 NOM1 DPH3 ENSG00000279865 NXN RBM24 CGGBP1 GOLPH3L NAGLU CCDC186 PPP2R1A ADAM22 AC078850.2 FBL BATF2 OSGEPL1-AS1 CTH LTBP4 DCAF12
GATA3 CORO2A ANAPC5 HBS1L MAPK12 ZNF436 ITGA5 IFFO2 EXD1 HYAL3 ALS2 DHRS4L2 HMMR XRRA1 LRRC78P C19orf47 MRPL49 SLC22A5 MYL12B SMAD7 RPL27 OBI1 ACCS MIR4710 LINC02709
